Gene-disease associations from all sources, text mining included, DisGeNET
Organism: Homo sapiens

External hydrocephalus: CSF2, LAMC2
External resorption of tooth: RUNX2
Externally rotated hips: ACTB, PI4KA
Externally rotated/abducted legs: CRTAP, P3H1
Extra-abdominal fibromatosis: CTNNB1
Extra-axial cerebrospinal fluid accumulation: MTOR, TBCK
Extracavitary Primary Effusion Lymphoma: TNFRSF8, ABRAXAS1
Extragenital endometriosis: MME, PAX8
Extramedullary hematopoiesis of spleen: FLT1, MYH9, ANKRD26
Extranodal marginal zone B-cell lymphomas (low grade B-cell): HOXC5, CDR3, MALT1, MPIG6B, CARD11
Extranodal marginal zone lymphoma of mucosa-associated lymphoid tissue (MALT lymphoma): IGH, MALT1
Extraocular Muscle Paresis: TYMP, CAV3
Extraocular retinoblastoma: CRX, MYCN, ABCB1
Extraovarian endometriosis: CTNNB1, SFRP2
Extrapyramidal Rigidity: CYP2D6, GCH1, NPY, NTS, PDE8B
Extrapyramidal dysarthria: LRP2, MCF2L
Extrarenal rhabdoid tumor: SMARCB1, EWSR1, CD99, MYOD1
Extraskeletal Osteosarcoma: MDM2, CDK4, EED, SATB2, SMUG1
Extraventricular neurocytoma: FGFR1, SYP, TACC1
Extraversion (Psychology): WSCD2, PCDH15, MTMR9
Extreme exhaustion: TLR1, TLR2
Exudative Vitreoretinopathy 5: TSPAN12
Exudative Vitreoretinopathy, Familial, X-Linked Recessive: NDP
Exudative diathesis: SELENOT
Exudative edema: ATF3
Exudative otitis media: MMP8, MMP9, TIMP1
Exudative pleural effusion: ADA
Eye Infections, Bacterial: CXCL8, TLR2
Eye coloboma (in some patients): ACTG1
Eye disorder due to diabetes mellitus: AKR1B1, HIF1A, ANGPTL4
Eye of the tiger anomaly of globus pallidus: PANK2, COASY
Eye poking: GUCY2D, RPE65
Eye problem: PDGFRB
Eyelid Diseases: CSF2, IFNG
Eyelid Neoplasms: CDKN2A, ERBB2, KRAS, H3P10
Eyelid myoclonias: TMEM231, SLC25A22, SIK1
FACIAL DYSMORPHISM, IMMUNODEFICIENCY, LIVEDO, AND SHORT STATURE: POLE
FACIAL PALSY, CONGENITAL, WITH PTOSIS AND VELOPHARYNGEAL DYSFUNCTION: TUBB6
FACIAL PARESIS, HEREDITARY CONGENITAL, 3: HOXB1
FACIOSCAPULOHUMERAL MUSCULAR DYSTROPHY 1B: SMCHD1, DNMT3B, DUX4, CAPN3, FSHMD1A
